Organism: Dictyostelium discoideum
Source: Gene Ontology annotations
Aspect: cellular component
Evidence codes: IBA biological aspect of ancestor; IEA electronic annotation; TAS traceable author statement

Genes annotated directly (5):
- DDB_G0278805 (hypothetical protein): part of, TAS PMID:26852331
- DDB_G0274475 (hypothetical protein): part of, TAS PMID:26852331; IEA; IBA
- gemA (Ras-related GTPase): part of, TAS PMID:26852331
- DDB_G0278277 (hypothetical protein): part of, TAS PMID:26852331; IEA; IBA
- DDB_G0285921 (hypothetical protein): part of, TAS PMID:26852331

GO term: ERMES complex
A protein complex that links the endoplasmic reticulum with mitochondria and may have a role in promoting exchange of calcium and phospholipids between the two organelles.
Identifier: GO:0032865
Synonyms: ER-mitochondria encounter structure; Mdm10/Mdm12/Mmm1 complex; mitochore; MMM1 complex
Parent terms: is a outer mitochondrial membrane protein complex; is a endoplasmic reticulum protein-containing complex; part of mitochondria-associated endoplasmic reticulum membrane contact site
